Organism: Homo sapiens
Source: Probes & Drugs

Targets (5):
- CCND1 (cyclin D1): biochemical pActivity 6.44
- CCNE1 (cyclin E1): biochemical pActivity 7.02
- CCNE2 (cyclin E2): biochemical pActivity 7.02
- CDK2 (cyclin dependent kinase 2): biochemical pActivity 7.02
- CDK4 (cyclin dependent kinase 4): biochemical pActivity 6.44

Compound: PD005620
